carboxylic ester hydrolase activity
Pseudomonas aeruginosa PAO1, Gene Ontology annotations

Catalysis of the hydrolysis of a carboxylic ester bond.

Identifier: GO:0052689
Parent terms: is a hydrolase activity, acting on ester bonds
Child terms with annotated genes: aminoacyl-tRNA deacylase activity (12); 1-alkyl-2-acetylglycerophosphocholine esterase activity (1); peptidyl-tRNA hydrolase activity (2); arylesterase activity (1); cholinesterase activity (1); A2-type glycerophospholipase activity (1); triacylglycerol lipase activity (4); 6-phosphogluconolactonase activity (2); short-chain carboxylesterase activity (3); Ser(Gly)-tRNA(Ala) hydrolase activity (1); monoacylglycerol lipase activity (1); 3-oxoadipate enol-lactonase activity (2); acylcarnitine hydrolase activity (1); acyloxyacyl hydrolase activity (1); protein methylesterase activity (4); O-acetyl-ADP-ribose deacetylase activity (1); pimelyl-[acyl-carrier protein] methyl ester esterase activity (2); carboxylesterase activity (3); A1-type glycerophospholipase activity (2)
Aspect: molecular function
Evidence codes: IBA biological aspect of ancestor; IDA direct assay; IEA electronic annotation; IMP mutant phenotype; ISS sequence or structural similarity

Genes annotated directly (6):
- estA (esterase): enables, IMP PMID:17631636; IBA
- PA1680 (hypothetical protein): enables, IBA
- PA3628 (esterase): enables, ISS PMID:8892832
- PA3829 (hypothetical protein): enables, IEA
- PA3859 (carboxylesterase): enables, IDA PMID:15717224; IBA
- PA4921 (hypothetical protein): enables, IBA

Further genes annotated to more specific terms (37):
alaS, cheB3, chpB, ileS, leuS, lipA, PA0173, PA0368, PA0480, PA0730, PA0868, PA1357, PA1459, PA1841, PA1874, PA1887, PA1907, PA2098, PA2106, PA2301, PA3580, PA3586, PA3693, PA3750, PA4672,
PA5079, PA5346, PA5384, pagL, pcaD, pgl, phaD, ppgL, proS, rhlA, tesA, valS
